Organism: Rattus norvegicus
Source: Gene Ontology annotations
Aspect: cellular component
Evidence codes: IEA electronic annotation; ISO sequence orthology

Genes annotated directly (3):
- Acvr2a (activin A receptor type 2A): part of, ISO
- Inha (inhibin subunit alpha): part of, IEA; ISO
- Tgfbr3 (transforming growth factor beta receptor 3): part of, IEA; ISO

GO term: inhibin-betaglycan-ActRII complex
A protein complex that consists of inhibin, type III transforming growth factor beta receptor (also known as betaglycan), and the type II activin receptor ActRII. The complex is thought to negatively regulate the activity of activin B.
Identifier: GO:0034673
Parent terms: is a plasma membrane protein complex
